Relations of Homo sapiens SH3GLB2 in curated interaction databases, through Pathway Commons

SH3GLB2 interacts with AARSD1 (BioGRID) [PMID 22863883]; APEX1 (BioGRID) [PMID 28986522]; BECN1 (IntAct) [PMID 20562859]; BLMH (BioGRID) [PMID 22863883]; BRDT (BioGRID) [PMID 30554943]; BTBD1 (BioGRID) [PMID 33961781]; CALU (BioGRID) [PMID 22863883]; CASP6 (IntAct) [PMID 32814053]; CCDC158 (IntAct/BioGRID/HPRD) [PMID 16189514]; CCND3 (BioGRID) [PMID 30217970]; CDC42 (BioGRID) [PMID 31871319]; CDH1 (BioGRID) [PMID 25468996]; CDKN2D (BioGRID) [PMID 30217970]; CEP83 (IntAct/BioGRID) [PMID 26638075]; CFL2 (BioGRID) [PMID 35831314]; CFTR (IntAct) [PMID 36012204]; CNOT7 (BioGRID) [PMID 30217970]; CRTAP (BioGRID) [PMID 22863883]; DNM1L (BioGRID) [PMID 32877691]; EEF1A1 (BioGRID) [PMID 35831314]; EFHC1 (IntAct/BioGRID) [PMID 25910212]; EFTUD2 (BioGRID) [PMID 22863883]; EXOSC1 (BioGRID) [PMID 30217970]; EXOSC5 (BioGRID) [PMID 30217970]; EZR (IntAct/BioGRID) [PMID 29568061].
SH3GLB2 interacts with FBXO8 (IntAct) [PMID 31515488]; FHL3 (BioGRID) [PMID 30217970]; FKBP4 (IntAct/BioGRID) [PMID 20562859]; FMR1 (IntAct) [PMID 31413325]; FXR1 (IntAct/BioGRID) [PMID 21653829]; GAA (BioGRID) [PMID 30217970]; GADD45G (BioGRID) [PMID 21988832]; GIT2 (BioGRID) [PMID 21988832]; GMPPB (BioGRID) [PMID 33961781]; GOLGA2 (IntAct/BioGRID) [PMID 27107012]; GTF2E1 (BioGRID) [PMID 22863883]; HNRNPK (IntAct) [PMID 16518874]; HSPA8 (BioGRID) [PMID 32687490]; HTRA2 (IntAct) [PMID 32814053]; HTT (IntAct) [PMID 32814053]; IRAK2 (IntAct/BioGRID) [PMID 32707033]; KDM1A (IntAct/BioGRID) [PMID 23455924]; KRTAP10-1 (BioGRID) [PMID 32296183]; KRTAP10-8 (IntAct/BioGRID) [PMID 32296183]; KRTAP4-5 (IntAct/BioGRID) [PMID 32296183]; KRTAP5-11 (IntAct/BioGRID) [PMID 32296183]; KRTAP9-3 (IntAct/BioGRID) [PMID 32296183]; LAMP2 (IntAct) [PMID 32814053]; LGALS14 (IntAct/BioGRID) [PMID 32296183]; LNX2 (IntAct/BioGRID) [PMID 27107012].
SH3GLB2 interacts with LRRK1 (IntAct/BioGRID) [PMID 32707033]; LSM3 (BioGRID) [PMID 30217970]; LZTFL1 (BioGRID) [PMID 22863883]; MAGEA1 (IntAct/BioGRID/HPRD) [PMID 16189514, 27107012]; MAPT (IntAct) [PMID 35063084]; MAVS (BioGRID) [PMID 32877691]; MBNL1 (BioGRID) [PMID 33961781]; MED4 (IntAct/BioGRID) [PMID 25281560]; MORF4L1 (BioGRID) [PMID 30217970]; NMI (BioGRID) [PMID 30217970]; NTAQ1 (IntAct/BioGRID) [PMID 32296183]; NXF1 (IntAct/BioGRID) [PMID 32296183]; OBSCN (IntAct/BioGRID) [PMID 32707033]; OGT (BioGRID) [PMID 32994395]; PA2G4 (IntAct/BioGRID) [PMID 20562859]; PGK1 (IntAct/BioGRID) [PMID 20562859]; PICALM (BioGRID) [PMID 22939629]; PICK1 (IntAct/BioGRID) [PMID 32296183]; PPP6R2 (IntAct/BioGRID) [PMID 24255178]; PRKD3 (IntAct/BioGRID) [PMID 32707033]; PRMT5 (BioGRID) [PMID 35831314]; PSMA3 (BioGRID) [PMID 30009671]; PTGES3L-AARSD1 (BioGRID) [PMID 22863883]; RABEP2 (BioGRID) [PMID 33961781]; RHOA (BioGRID) [PMID 16849557, 31871319].
SH3GLB2 interacts with RICTOR (BioGRID) [PMID 35973513]; RNH1 (BioGRID) [PMID 35831314]; RPUSD2 (BioGRID) [PMID 22863883]; RSPH1 (IntAct) [PMID 35914814]; SERBP1 (BioGRID) [PMID 33961781]; SH3GL1 (BioGRID) [PMID 22863883]; SH3GLB1 (BIND/IntAct/BioGRID/HPRD) [PMID 11161816, 20562859, 22863883, 23414517, 25416956, 27107012 and 5 more]; SH3KBP1 (BioGRID) [PMID 11894095, 11894096]; SLX4 (BioGRID) [PMID 37071664]; SREK1 (BioGRID/HPRD) [PMID 14559993]; SSUH2 (BioGRID) [PMID 33961781]; STIP1 (BioGRID) [PMID 35831314]; STK38L (IntAct) [PMID 30108113]; STK4 (IntAct/BioGRID) [PMID 24255178]; STX4 (BioGRID) [PMID 30217970]; TBC1D7 (IntAct/BioGRID) [PMID 32296183]; TBCD (BioGRID) [PMID 22863883]; TEX11 (BioGRID) [PMID 30217970]; TGM2 (BioGRID) [PMID 35831314]; THG1L (BioGRID) [PMID 22863883]; TPM3 (BioGRID) [PMID 35831314]; TRAF1 (IntAct/BioGRID) [PMID 27107012]; TRIM67 (BioGRID) [PMID 36215168]; TSG101 (BioGRID) [PMID 30217970]; UBA5 (IntAct/BioGRID) [PMID 20562859].
SH3GLB2 interacts with UBQLN2 (BioGRID) [PMID 33277362]; UBR3 (BioGRID) [PMID 33961781]; VPS33A (BioGRID) [PMID 29778605]; YES1 (IntAct/BioGRID) [PMID 32296183]; ZDHHC6 (BioGRID) [PMID 33961781]; ZNF302 (BioGRID) [PMID 33961781].